Regulation of Macromolecule Metabolic Process (GO:0060255)
Homo sapiens, Enrichr library GO Biological Process 2026

Set type: genes annotated to a Gene Ontology biological process
Resource: http://www.geneontology.org/

Genes (19):
APOE, CNDP1, KIF16B, LAMTOR1, LDLR, MTMR1, MTMR2, MTMR3, MTMR9, NOVA2, PM20D2, RASA1, SART3, SSH1, TBC1D16, TUT1, USP15, VPS35, ZBTB48
